Organism: Danio rerio
Source: ZFIN single-gene phenotypes, by affected structure or process
Aspect: zebrafish anatomy

Genes whose perturbation gives this phenotype (10):
- arxa (aristaless related homeobox a): (medial region absent) zf1039Tg + MO3-arxa + MO4-arxa ZDB-PUB-150905-4; (neuron projection spatial pattern) zf1039Tg + MO3-arxa + MO4-arxa ZDB-PUB-150905-4; (dopaminergic neuron decreased amount) WT + MO2-arxa ZDB-PUB-120702-56; 3 more
- cdnf (cerebral dopamine neurotrophic factor): (decreased amount) cdnf<hki3/hki3> ZDB-PUB-200708-23; (dopaminergic neuron decreased amount) cdnf<hki3/hki3> ZDB-PUB-200708-23
- fezf2 (FEZ family zinc finger 2): (decreased size) WT + MO2-fezf2 ZDB-PUB-130410-16
- fgf22 (fibroblast growth factor 22): (decreased amount) WT + MO1-fgf22 ZDB-PUB-231003-57
- manf (mesencephalic astrocyte-derived neurotrophic factor): (has fewer parts of type dopaminergic neuron) WT + MO2-manf + MO3-manf ZDB-PUB-120822-5
- nr2f1a (nuclear receptor subfamily 2, group F, member 1a): (increased distribution) nr2f1a<sud21/sud21> ZDB-PUB-240124-11
- smo (smoothened, frizzled class receptor): (decreased size) smo<b641/b641> ZDB-PUB-080327-9
- vwc2 (von Willebrand factor C domain containing 2): (forebrain morphogenesis decreased process quality) WT + MO1-vwc2 ZDB-PUB-170428-4; (decreased amount) WT + MO1-vwc2 ZDB-PUB-170428-4; (increased amount) WT + MO1-vwc2 ZDB-PUB-170428-4
- zic2a (zic family member 2 (odd-paired homolog, Drosophila), a): (decreased size) AB + MO3-zic2a ZDB-PUB-080327-9; (decreased size) AB + MO1-zic2a + MO2-zic2a ZDB-PUB-080327-9; (cellular quality) WT + MO3-zic2a ZDB-PUB-130610-54
- zic2b (zic family member 2 (odd-paired homolog, Drosophila) b): (cellular quality) WT + MO2-zic2b ZDB-PUB-130610-54

Phenotype: ventral thalamus
Identifier: ZFA:0000458
Synonyms: prethalamus
Parent terms: is a anatomical entity; is a multi-tissue structure; part of thalamus
